GO term: anterograde synaptic vesicle transport
Species: Xenopus tropicalis
Database: Gene Ontology annotations
Description: The directed movement of synaptic vesicle along axonal microtubules from the cell body to the presynapse.
Identifier: GO:0048490
Synonyms: anterograde axonal transport of synaptic vesicle
Parent terms: is a anterograde axonal transport; is a synaptic vesicle transport along microtubule
Aspect: biological process
Evidence codes: IBA biological aspect of ancestor; ISS sequence or structural similarity

Genes annotated directly (2):
- bloc1s1 (biogenesis of lysosomal organelles complex 1 subunit 1): acts upstream of or within, ISS
- bloc1s2 (biogenesis of lysosomal organelles complex-1, subunit 2): acts upstream of or within, ISS

Genes annotated directly: involved in, IBA (4):
ap3b1 ap3b2 ap3d1 dtnbp1
